NCIH322
Homo sapiens, Harmonizome dataset DepMap CRISPR Gene Dependency

Lung Adenocarcinoma cell line (Cancer Dependency Map)

Link: https://depmap.org/portal/cell_line/ACH-000837
Set type: cell line
Association: gene-cell line associations by sensitivity of cell line to gene knockdown
Measurement: relative cell proliferation

Genes (338):
CNBD2, H4C16, VWA3A, KCNK13, SFXN1, PEAK3, SMARCA2, SLC25A37, SUCO, DLEC1, GJB5, TCN1, EEF1AKMT4, SLC25A42, FAR1, TP53I13, NLRP6, ULK2, HMGXB4, KIF1B, DDRGK1, KAT14, ARHGAP21, APOBR, AP1G1,
CATSPER1, BANK1, SMIM29, CCDC32, USP25, SIMC1, DKK4, GLS, SLC5A12, MAT1A, ANO8, PRKAG3, USP14, PTGIR, PLAAT5, SENP2, SCN1B, NIPAL2, GATM, GORASP2, CSTL1, MMUT, ORC2, CFAP70, PGP,
APOBEC3H, HADH, TMEM69, CRACD, SULT6B1, NAALAD2, ANKZF1, USP15, MEP1A, HAPLN4, ADGRE2, FMNL1, TNRC6C, TSNAX, SPIC, BTN3A3, GJA4, IL34, NFU1, ZNF576, C3orf62, GDA, ANKRD28, USP19, QPCTL,
TDRD5, CD160, SLC25A27, BTBD9, ALKBH5, FDX1, XPR1, TM6SF2, IREB2, ANO4, TMIGD1, ABCC10, IL20, PSAP, NOAZFP, TTC7A, GAD1, NME6, HBS1L, OR2T10, AP2A2, DRC3, AP4E1, FCHO2, MECR,
MYO15A, OSCP1, CES5A, TMEM50B, EIF4ENIF1, CEP295, RDH10, VIT, CRIM1, COX15, SPINT1, CCDC51, TOM1, NFYA, PRR7, ELF3, SLC33A1, CPT2, WASHC3, SCN9A, TSNAXIP1, PGLS, BOD1, GLIPR2, RSPH3,
RBM34, KCNG3, ANKRD1, EHMT1, REN, BCAP31, SLFNL1, HNRNPAB, SPATA31G1, TPK1, NDUFB2, GAL3ST1, ALAD, MYO9B, WNT8A, FASTKD5, TAF3, MAP10, HNRNPR, RUNX2, BICDL1, GPR15LG, BMAL1, GRB14, PIGN,
ABCC1, FKRP, C2orf15, DLG4, RNF121, POLR3D, GPR45, NFE2L2, AHI1, HESX1, STEEP1, ALDH3A2, CDHR1, ZNF225, AP1M2, GIT1, MOG, NEMF, DDX17, ATP6V0A1, HMBS, PPM1H, ST3GAL2, CHCHD10, OR2B6,
ESCO2, DMRTC2, EXOC2, TANK, ISOC1, SPAG4, UAP1, CSTPP1, ZNF622, PCDHB6, PRKCA, ANAPC13, LGALS7B, PANK3, UQCC1, CEP85, PLA2G4D, KIDINS220, SLC30A9, UQCC2, UBE4A, ZSCAN23, NOA1, OR6C65, RIMS1,
IFI44L, OR2T6, DCP2, RABIF, OR9I1, POLR2M, COX14, PALB2, MRPL44, ASPNAT, SLIRP, PXN, LIN54, PITRM1, MARCHF4, NAF1, CCL1, CALHM1, ZNF770, AMMECR1L, BARX1, RBM23, PCDH11X, VMA21, SCAF8,
ACADSB, PRODH2, SCOC, ARID4B, THRAP3, PAQR8, MTRF1, ZNF44, GRIK5, BRCA1, NMNAT1, DLD, CYP4F22, ZNF280B, COQ7, PCYT2, TMEM235, FLNC, DRAM2, LDLRAD1, CCR5, LCN15, ELAVL1, PFKP, WAC,
CLEC4F, DBF4B, SLC47A2, CMIP, LRRC1, PHF14, TMEM59, DNAJC6, TFG, NPHP1, REV3L, IL18, L3MBTL1, SLC47A1, FAM170B, SGCA, CDK5RAP2, OR8K1, DNAJC21, MIPEP, MRRF, ABHD13, MBIP, NDUFV2, GLRX3,
HAP1, IQCN, DAPK1, TIMMDC1, POLG2, CNOT6L, PKIG, STRBP, HTR3D, APOBEC3C, CRYGS, PEDS1, KHDRBS2, TOX4, TRMT6, PLVAP, REEP2, PYURF, CTSV, OR2C3, YPEL1, NDUFB11, TMX2, DERL1, BTBD10,
NCOA4, UXS1, PABIR1, OPN4, SDF2, PET117, ANKRD34B, AKAP8L, THEM6, ADORA2B, HARS2, JUNB, LRRC3, KICS2, TWF1, MRPS9, CPOX, SYT1, COX8A, NPHS1, ZDHHC15, MRPS28, NBN, KIF21B, TTC5,
MAL, FBXW4, COQ5, SLFN11, IBA57, NR2F6, CDNF, SLC25A41, DNAH3, NCAN, FAM81B, DHRS13, CYP26B1
